microRNA set: cAMP-dependent protein kinase activity
Species: Homo sapiens
Database: miEAA, miRPathDB GO Molecular function mature

microRNAs (4):
hsa-miR-155-5p hsa-miR-550a-3p hsa-miR-200c-5p hsa-miR-515-3p
